# PMC4694849-oncotarget-06-25520-s003.xlsx-RRS-H Case RRS-L Ctrl 435 Up-Gene

Organism: Homo sapiens
Source: Enrichr library Rummagene signatures
Set type: gene sets mined from supplementary tables of open-access papers
Resource: https://rummagene.com/

Labelled up (425):
INMT, CYP3A5, PACSIN1, APOL2, PDGFRL, RYR2, CNR1, PTHLH, APOL1, TJP3, NALCN, PLXNB3, DNAI7, FILIP1L, A2M, HLF, ARFGEF3, H4C15, NOXA1, CLDN23, H4C12, PSG9, MT2A, PPIL6, PPFIBP2,
MFSD2A, TSPAN8, MELTF, H4C1, PRSS8, CCDC3, APOBEC3D, H4C11, GBP3, TTLL6, WNT10B, PFKFB4, RIPK4, SAA1, DAPK2, H4C2, PCDH1, PLLP, ANK3, APOBEC3H, ECM1, CLCNKA, CSMD1, EHF, ADM,
FAM167A, C1QL1, SLC1A1, RASSF4, SLC2A5, GPR162, MMP28, GMPR, ARHGDIB, SCNN1A, TUB, DCP1B, IP6K3, TSPAN10, H4C9, LCN10, TMEM117, TRPM6, RGS11, IFI44, GGT1, GGTLC3, VSIR, ANKRD37, C5AR1,
PDGFB, IFTAP, NDRG2, STC1, TCAF2C, RGCC, NTN3, DTNA, R3HCC1, CASP14, CROT, HRK, ADGRF3, HILPDA, CRYBG2, GAMT, SELENOP, STC2, CCL28, PTGS1, TIPE3, OLFM1, CDCP1, PCDHAC2, IFI44L,
SRPX2, WDR31, SLC2A14, CES3, COXFA4L2, VEPH1, CYP4X1, LRRC10B, DES, PTPRQ, FRK, CA12, SLC4A3, PSG6, ZBTB39, PDLIM4, REX1BD, GRIP2, SAA2, PSG3, RNF223, CYSLTR2, RIMS3, RBPMS2, TMEM145,
AMIGO1, TXNRD3, TLR3, H4C13, PLEKHA6, GBP1, G0S2, CEACAM6, HK2, EFCAB3, OTOF, TP53I11, OTOGL, IL20RB, EEFSEC, GNAT3, PSG7, HERC6, NYAP1, DMTN, GBP2, SLC9A2, PGM5, TSPAN18, SEMA6B,
KRT81, JPH2, EDN2, RAB6B, ZNF704, WNT5B, SPATA17, PLAT, FOLR1, CYP2S1, EPHB3, AGK, CLDN20, TMEM54, H4C5, STRA6, RNF144B, XTBD1, IGFBP3, PTK2B, GGTLC1, FGFR1, AKAP12, RASSF5, ERRFI1,
PLCG2, SLC12A3, ABCA1, AOX1, DNAL4, HGSNAT, ESPN, KRT80, ARTN, DKK1, CD83, KLK1, PDZD4, MFAP5, ACSF2, KLHDC7A, TNNC1, PMFBP1, CREG2, PRODH, MX1, LUM, MYO5B, MYOM2, PPP1R9A,
OLFML1, RBM20, PCSK1N, GFPT2, JCAD, HPD, ALPK3, NTS, CEACAM21, SERPINI1, MYO1A, ATL1, SPINK5, ULBP3, ADCK1, NDRG1, HOMER1, CAV1, ARHGAP24, SHC3, PLIN2, CHAD, EML1, APLN, DUSP8,
RGS9, GARIN4, NRXN3, BAMBI, MAOA, MROH8, ETNK2, PTPRN, SPINK6, C1QTNF3, TUBB4A, AZGP1, INAVA, HHIPL2, KIF21B, AKT3, APOBEC3G, TNFSF14, HOXD8, CEACAM7, RGS5, H4C3, PPL, GPR20, SPAG4,
PRKCB, PKP2, HDDC3, MME, VAV1, ADGRL4, CLCNKB, HMGCS2, MALL, PRR15L, MX2, RNF144A, APOL4, CABCOCO1, MGLL, LRRIQ1, SCARA5, EFNA3, FRMD4B, IFIH1, B3GNT4, TTYH2, MFAP3L, MUC13, ZNF395,
PIK3IP1, AXIN2, KCNAB3, LYRM9, GGTLC2, PDLIM3, PRKG1, ZFP14, APOBEC3B, TCAF2, KALRN, SPINK13, GPT2, GJA5, PTGER2, DACT2, SARDH, C1QL4, ZNF467, KCNK15, MEOX1, SLC2A3, GGT3P, HOMER2, PSG4,
GGT2P, DPYSL4, SGK2, ANGPTL4, S100A8, GABRG2, RNF182, SLC8A1, MBNL3, RORA, MPZL2, GATA3, H4C16, SPNS3, NUDT7, CUBN, FZD3, SCN4B, SULT2B1, KCNH2, TNNT1, MLIP, RASSF9, ALDH1L2, SH2B2,
REEP2, ANG, CFD, GREM2, EFCAB6, DCN, FBLL1, ULBP2, HLA-DMA, PCDH15, KCNK3, GLRX, ANKRD46, NRTN, LIPH, EGR3, FOXN4, LPAR1, CEACAM5, NR4A1, ADAM23, H4C8, PLEKHH1, PRKAG2, H4C4,
PSG1, DAND5, POU2AF2, TRPV4, KRT7, EGLN3, DHRS3, RORC, CCDC146, STAC3, CFTR, H4C6, ARC, GRAMD1C, TFCP2L1, SEC14L4, ARHGEF37, GAL3ST1, P2RX7, INHBE, SLCO2A1, RHBDL2, WNT11, FAM234B, PPP1R3B,
CDK18, CEACAM1, FAM107A, EMP1, TNFRSF1B, KRT83, SERPINE1, PHOSPHO1, CDH22, FAM131C, ULBP1, RBP2, SYNPO2, HAS3, GPR87, DYRK4, PSG8, CGN, LMOD1, DLX3, POFUT3, APOL3, COL4A4, ZNF605, LOX,
PAQR8, MAST1, KCNE3, FRMD3, CD70, SLC22A13, CMKLR2, CCN5, APOBEC3F, PRRG4, ADRA1B, SLC45A1, KRT4, C5AR2, CYP11A1, PPFIA4, SLC29A4, P3H3, H4C14, MT1X, ITGA5, LIX1, KRCC1, EPHA6, UCP3

Study: PMC4694849
